Organism: Mus musculus
Source: Mouse Genome Informatics, Mammalian Phenotype annotations of single-gene genotypes

Genes whose perturbation gives this phenotype (21):
- Dnaaf2 (dynein, axonemal assembly factor 2): Dnaaf2<tm1.1Mkis>/Dnaaf2<tm1.1Mkis> PMID:23525783
- Gas2l2 (growth arrest-specific 2 like 2): Gas2l2<tm1a(KOMP)Wtsi>/Gas2l2<tm1a(KOMP)Wtsi> PMID:30665704
- Enkd1 (enkurin domain containing 1): Enkd1<em1Jzho>/Enkd1<em1Jzho> PMID:35301795
- Cc2d2a (coiled-coil and C2 domain containing 2A): Cc2d2a<tm1Asw>/Cc2d2a<tm1Asw> PMID:24947469
- Fstl1 (follistatin-like 1): Fstl1<tm1.1Ning>/Fstl1<tm1.1Ning> PMID:21482757
- Zmynd10 (zinc finger, MYND domain containing 10): Zmynd10<tm1(KOMP)Wtsi>/Zmynd10<tm1(KOMP)Wtsi> PMID:29601588
- Ccno (cyclin O): Ccno<tm1b(EUCOMM)Wtsi>/Ccno<tm1b(EUCOMM)Wtsi> PMID:25712475
- Trp63 (transformation related protein 63): Trp63<tm1Fmc>/Trp63<tm1Fmc> PMID:15189821
- Pdcd6ip (programmed cell death 6 interacting protein): Pdcd6ip<tm1.2Adz>/Pdcd6ip<tm1.2Adz> PMID:27336173
- Gmnc (geminin coiled-coil domain containing): Gmnc<tm1a(KOMP)Wtsi>/Gmnc<tm1a(KOMP)Wtsi> PMID:26882546; Gmnc<tm1.1Strc>/Gmnc<tm1.1Strc> PMID:26933123
- Mcidas (multiciliate differentiation and DNA synthesis associated cell cycle protein): Mcidas<em1Sroy>/Mcidas<em1Sroy> PMID:30877126
- Kif19a (kinesin family member 19A): Kif19a<tm1Noh>/Kif19a<tm1Noh> PMID:23168168
- Afap1l2 (actin filament associated protein 1-like 2): Afap1l2<tm1.1Mliu>/Afap1l2<tm1.1Mliu> PMID:25272040
- Dsg3 (desmoglein 3): Dsg3<sqk>/Dsg3<sqk> PMID:25542773
- Tekt2 (tektin 2): Tekt2<Gt(OST12401)Lex>/Tekt2<Gt(OST12401)Lex> PMID:15340058
- Ano1 (anoctamin 1, calcium activated chloride channel): Ano1<tm1Bdh>/Ano1<tm1Bdh> PMID:18585372
- Drc4 (dynein regulatory complex subunit 4): Gas8<Gt(CH0760)Wtsi>/Gas8<Gt(CH0760)Wtsi> PMID:27472056
- Ttll1 (tubulin tyrosine ligase-like 1): Ttll1<tm1Seto>/Ttll1<tm1Seto> PMID:20498047
- Cfap54 (cilia and flagella associated protein 54): Cfap54<Gt(IST10309B2)Tigm>/Cfap54<Gt(IST10309B2)Tigm> PMID:26224312
- Vdac3 (voltage-dependent anion channel 3): Vdac3<tm1Wjc>/Vdac3<tm1Wjc> PMID:11507092
- cb: cb/cb

Phenotype: abnormal tracheal ciliated epithelium morphology
any structural anomaly of the epithelial lining of the trachea which contains numerous ciliated cells
Identifier: MP:0002285
Parent terms: is a abnormal trachea morphology; is a abnormal respiratory epithelium morphology
